CENPB (centromere protein B)
Homo sapiens, ChEA3 tissue library, cervix

Content: genes co-expressed with the factor in samples of this tissue

Co-expressed genes (300):
CHMP1A, BAK1, DRAP1, KLF16, CFL1, GIPC1, CLTB, RGS14, RAB35, LYPLA2, MAP7D1, ARHGDIA, UBTD1, VASP, PPP1CA, TAGLN2, CDK2AP2, ADISSP, NACC1, PEX14, KHSRP, LMNB2, HRAS, RHOC, SHB,
BRMS1, DOLPP1, KCTD5, TUBB6, TUBB4B, CRIP2, GRK2, XXBAC-BPG246D15.9, ZNF282, SCAF1, FSCN1, DPP3, AP1S1, ERF, GNA11, AP1M2, MEX3D, CORO1B, CPTP, PXN, ARL4D, EIF5A, CDC20, DAB2IP, DUSP7,
RBM42, TMEM184B, SFN, SNRPB, LRRC8A, SH3GL1, ADRM1, SART1, KEAP1, FBRS, MARK2, DNAJC5, SSNA1, PRMT1, PLEKHN1, AAMP, AIP, BICD2, BCL9L, CANT1, CALM3, LASP1, U2AF2, UBALD2, VPS37C,
ATG4D, YIPF2, HNRNPF, CNOT12, NELFB, COPE, ARF1, JUP, SEMA7A, CSK, TRAPPC1, NOC4L, ITPA, TBC1D13, RANBP3, PFN1, C19orf33, SLC9A1, SNAPC2, A4GALT, RPS6KA1, AP2M1, SSH3, MRPS12, ZC3H7B,
SCAND1, POLDIP3, HSPB1, SHC1, SZRD1, HMGA1, SLC2A4RG, RTKN, STRN4, PTPA, INKA1, MOB2, BCL2L12, GAS2L1, BCL2L1, TESK1, GMEB2, RP11-343C2.11, KLC2, YIF1A, CDC42EP1, HDGF, ATXN7L3, RPS6KA4, PPP4C,
CSNK1G2, SLC75A1, RP11-321N4.5, NRARP, REXO1, EFNB1, CCND1, PUF60, ACTB, TOX2, TRIP6, TAX1BP3, FAM219A, CAVIN3, PORCN, ELOF1, CHCHD6, AC002985.3, TFPT, ZC3H4, COTL1, MRGBP, MRPL12, PEF1, GJD3,
SLC25A22, SIPA1, RAB11B, TRIM26, ZDHHC5, CLTA, MPND, DCAF15, CDC34, TOR4A, CAVIN1, AL021546.6, CDIP1, SLC10A3, CHTF8, ZNF628, PDLIM7, LMNA, MTA2, JOSD2, CDK5R1, DOHH, IRF2BP1, PTBP1, AURKAIP1,
PIAS3, TK1, NAPA, ZNF513, HMCES, YKT6, SNRPFP1, ARF5, PCGF2, ROMO1, TSPO, BAIAP2L2, ZNF787, SIRT6, ACOT7, MED15, H2AX, KMT5A, SDCBP2, RPIA, MAP3K11, ENTPD6, DDX49, TMEM79, PPARD,
PEAR1, LRRC59, BRME1, PFDN6, CDK9, ZBTB9, SACK1H, PSMD2, TPD52L2, MBD1, CEP170B, FKBP1A, SF3A1, PHLDA2, ESRRA, GNB2, BAX, HPS6, CFAP184, CLIC1, ZYX, ABHD12, GOT2P2, MINK1, RPS2P55,
BOK, MAPKAPK2, CCDC61, PPP1R14B, R3HDM4, SGTA, LY6E, FKBP8, SURF2, CLPTM1, CTBP1, EXOSC4, ZCCHC3, SP6, RANGAP1, OGFR, SCYL1, GAPDHP38, SPATC1L, WNT7B, CTU2, NECTIN1, DVL1, POLR2L, UBE2M,
SACK1D, SF3A2, PPP1R18, CTDSP1, HSPBP1, TTLL12, DAXX, PDLIM1, CCDC85B, RP11-77K12.1, NECTIN2, DAPK3, RAB5C, SERINC2, MAP1S, UBE2J2, TACC3, PLXNA2, MTSS2, MICALL1, PTGES2, RING1, THAP4, B4GALT2, WDR18,
MRPL54, CDCA4, JPT1, ZNF212, HNRNPL, RALY, CLDN7, SNRNP70, IDH3B, PWWP2B, LAMB3, ELOVL1, PPDPF, NHSL3, PAGR1, MED16, HS6ST1, MRPL38, FPGS, ISOC2, MRPL4, ELF4, TMEM250, TFDP1, GET3
